# complement activation

Organism: Canis lupus familiaris
Source: Gene Ontology annotations
Aspect: biological process
Evidence codes: IBA biological aspect of ancestor; IEA electronic annotation

Any process involved in the activation of any of the steps of the complement cascade, which allows for the direct killing of microbes, the disposal of immune complexes, and the regulation of other immune processes; the initial steps of complement activation involve one of three pathways, the classical pathway, the alternative pathway, and the lectin pathway, all of which lead to the terminal complement pathway.

Genes annotated directly (1):
- C2 (complement C2): involved in, IEA; IBA

Genes annotated directly: involved in, IBA; IEA (9):
- A0A8I3N075
- A0A8I3RSN2
- C3 (complement C3)
- C7 (complement C7)
- C8A (complement C8 alpha chain)
- C8B (complement C8 beta chain)
- C9 (complement C9)
- CFH (complement factor H)
- CFHR5 (complement factor H related 5)

Genes annotated directly: involved in, IEA (11):
- MASP2 (MBL associated serine protease 2)
- C1R (complement C1r)
- C1RL (complement C1r subcomponent like)
- SKIC2 (SKI2 subunit of superkiller complex)
- C5 (complement C5)
- C1S (complement C1s)
- COLEC11 (collectin subfamily member 11)
- C8G (complement C8 gamma chain)
- CFB (complement factor B)
- C6 (complement C6)
- MASP1 (MBL associated serine protease 1)

Further genes annotated to more specific terms (15):
- FCN2 (ficolin 2)
- A0A8I3PJN5
- C1QA (complement C1q A chain)
- P01874
- MBL1 (mannose binding lectin 1)
- COLEC10 (collectin subfamily member 10)
- C1QB (complement C1q B chain)
- C1QC (complement C1q C chain)
- A0A8I3P2N6
- CFP (complement factor properdin)
- IGHM
- A0A8I3NRC4
- A0A8I3P2V1
- A0A8I3S934
- LOC119868926 (mannose-binding protein A-like)

Identifier: GO:0006956
Synonyms: complement cascade; complement response
Parent terms: is a immune effector process; is a activation of immune response; is a humoral immune response
Child terms with annotated genes: complement activation, lectin pathway (7); complement activation, alternative pathway (2); complement activation, classical pathway (11); complement activation, GZMK pathway (8)
